# PMC10290283-biol-2022-0622-sm3.pdf-350-NANOG NANOG

Organism: Homo sapiens
Source: Enrichr library Rummagene transcription factors
Set type: gene sets mined from supplementary tables of open-access papers
Resource: https://rummagene.com/

Genes (45):
- SLC25A17 (solute carrier family 25 member 17)
- NDEL1 (nudE neurodevelopment protein 1 like 1)
- SIK3 (SIK family kinase 3)
- RAPGEFL1 (Rap guanine nucleotide exchange factor like 1)
- NBAS (NBAS subunit of NRZ tethering complex)
- PSG4 (pregnancy specific beta-1-glycoprotein 4)
- KCTD17 (potassium channel tetramerization domain containing 17)
- CASTOR3P (CASTOR family member 3, pseudogene)
- RSPH3 (radial spoke head 3)
- RHOG (ras homolog family member G)
- CEACAM7 (CEA cell adhesion molecule 7)
- POLR3K (RNA polymerase III subunit K)
- PSG1 (pregnancy specific beta-1-glycoprotein 1)
- RPA1 (replication protein A1)
- ZNF354C (zinc finger protein 354C)
- TMEM212 (transmembrane protein 212)
- LY6K (lymphocyte antigen 6 family member K)
- OTUD5 (OTU deubiquitinase 5)
- PHF3 (PHD finger protein 3)
- FGF22 (fibroblast growth factor 22)
- SLC61A1 (solute carrier family 61 member 1)
- MCU (mitochondrial calcium uniporter)
- PSG6 (pregnancy specific beta-1-glycoprotein 6)
- NR1I3 (nuclear receptor subfamily 1 group I member 3)
- DPEP2 (dipeptidase 2)
- ASIC4 (acid sensing ion channel subunit family member 4)
- CASTOR2 (cytosolic arginine sensor for mTORC1 subunit 2)
- PSG8 (pregnancy specific beta-1-glycoprotein 8)
- PSG3 (pregnancy specific beta-1-glycoprotein 3)
- NOG (noggin)
- SSTR5 (somatostatin receptor 5)
- CEACAM6 (CEA cell adhesion molecule 6)
- CEACAM1 (CEA cell adhesion molecule 1)
- LARS2 (leucyl-tRNA synthetase 2, mitochondrial)
- CEACAM5 (CEA cell adhesion molecule 5)
- SLN (sarcolipin)
- FH (fumarate hydratase)
- METAP1D (methionyl aminopeptidase type 1D, mitochondrial)
- NXF1 (nuclear RNA export factor 1)
- MDM4 (MDM4 regulator of p53)
- PSG9 (pregnancy specific beta-1-glycoprotein 9)
- PSG7 (pregnancy specific beta-1-glycoprotein 7)
- CENPI (centromere protein I)
- CTSB (cathepsin B)
- TRAPPC9 (trafficking protein particle complex subunit 9)

Study: PMC10290283
